GO term: positive regulation of adenylate cyclase-inhibiting dopamine receptor signaling pathway
Species: Mus musculus
Database: Gene Ontology annotations
Description: Any process that activates or increases the frequency, rate or extent of adenylate cyclase-inhibiting dopamine receptor signaling pathway.
Identifier: GO:1904992
Synonyms: positive regulation of dopamine receptor, adenylate cyclase inhibiting pathway; positive regulation of dopamine receptor, adenylyl cyclase inhibiting pathway; positive regulation of inhibition of adenylate cyclase activity by dopamine receptor signalling pathway; up regulation of adenylate cyclase-inhibiting dopamine receptor signaling pathway; up regulation of dopamine receptor, adenylate cyclase inhibiting pathway; up regulation of dopamine receptor, adenylyl cyclase inhibiting pathway
Parent terms: is a positive regulation of dopamine receptor signaling pathway; is a regulation of adenylate cyclase-inhibiting dopamine receptor signaling pathway
Regulates: positively regulates adenylate cyclase-inhibiting dopamine receptor signaling pathway
Aspect: biological process
Evidence codes: ISO sequence orthology

Genes annotated directly (1):
- Prmt5 (protein arginine N-methyltransferase 5): involved in, ISO
